MET (MET proto-oncogene, receptor tyrosine kinase)
Homo sapiens, LncTarD

Positively regulated targets (1):
- SNHG5 (small nucleolar RNA host gene 5): Gastric cancer, apoptosis process(+);cell autophagy(+); PMID 30227213
